Organism: Homo sapiens
Source: Rat Genome Database Pathway Ontology annotations
Evidence codes: ISO sequence orthology

Genes annotated directly (1):
- LMAN1 (lectin, mannose binding 1): ISO PMID:12517452

Further genes annotated to more specific terms (163):
MARCHF6 HSP90B1 SEC24B P4HB BCAP31 TXNDC5 DNAJC5 ERLEC1 ATF6 HSPA6 MOGS CUL1 SEC31A DAD1 NSFL1C DNAJA2 DNAJB11 MAN1C1 HSPA1L MBTPS1 UBE2E2 NGLY1 SEC62 CRYAA SVIP
CKAP4 UBQLN4 UBE2D2 PRKN CRYAB SYVN1 SSR4 RPN1 OS9 LMAN2 UGGT2 SSR2 DNAJB1 BCL2 UBQLN1 HSPA5 HSPA1B HSP90AA1 SEC61B EDEM1 MBTPS2 PDIA6 SSR3 PDIA3 UBE2J2
RBX1 SIL1 MAPK10 DNAJB2 UBQLN3 CAPN1 MAP2K7 UBE2G1 PLAA HSPA2 STUB1 MAPK9 UBQLNL EIF2AK3 EDEM2 RNF5 STT3B HSPH1 EIF2S1 WFS1 UFD1 NPLOC4 CAPN2 PPP1R15A AMFR
UBE4B FBXO2 PDIA4 DERL1 RRBP1 XBP1 ATF6B LMAN1L TRAM1 SEC24A MAN1A2 TRAF2 PRKCSH HSP90AB1 BAG1 DNAJC5G SAR1A UBE2D3 STT3A SEC31B SEC23B EIF2AK2 DNAJC5B PREB UBQLN2
VCP YOD1 FBXO6 UBE2J1 ERN1 BAG2 HSPA1A EIF2AK1 UBE2E1 HSPBP1 MAP3K5 DNAJB12 ERO1B MAN1A1 GANAB UBXN6 SSR1 RPN2 MAPK8 UBE2E3 RAD23A NFE2L2 DDOST RAD23B CANX
ATF4 HERPUD1 UBE2D1 TUSC3 SEC63 SEC24D HSPA8 DNAJC3 SEC24C ERO1A SEL1L EDEM3 UBE2G2 BAK1 DDIT3 HYOU1 DNAJC10 SEC61A1 DERL2 DERL3 EIF2AK4 HSPA4L BAX DNAJC1 SEC23A
UBE2D4 ATXN3L SEC13 MAN1B1 SEC61A2 UGGT1 SKP1 SEC61G DNAJA1 ERP29 SAR1B CALR ATXN3

Pathway: protein secretory pathway
The secretory pathway is the route by which secreted proteins travel from sites of biosynthesis and folding, modification and sorting, to their final destinations. It involves ER insertion where folding and quality control of folding take place, move to Golgi and trans-Golgi Network (TGN) where sorting and final modifications take place, exit from Golgi and vesicular transport and delivery to plasma membrane and extracellular space or the endosomal system via constitutive or regulated exocytosis.
Identifier: PW:0000280
Parent terms: is a pathway pertinent to protein folding, sorting, modification, translocation and degradation
Child terms with annotated genes: Endoplasmic Reticulum-associated degradation pathway (164)
